Organism: Homo sapiens
Source: DisGeNET, all sources
Class: Anatomical Abnormality

Score below 0.1, mostly text-mined (12):
- ESR1 (estrogen receptor 1)
- MAP2K7 (mitogen-activated protein kinase kinase 7)
- NAMPT (nicotinamide phosphoribosyltransferase)
- ABCA4 (ATP binding cassette subfamily A member 4)
- CLN3 (CLN3 lysosomal/endosomal transmembrane protein, battenin)
- CSF3 (colony stimulating factor 3)
- CTSD (cathepsin D)
- GRB10 (growth factor receptor bound protein 10)
- RBP3 (retinol binding protein 3)
- USH1C (USH1 protein network component harmonin)
- BACE1 (beta-secretase 1)
- CNGB3 (cyclic nucleotide gated channel subunit beta 3)

Disease: Retinal toxicity
UMLS: C0877104
